venous insufficiency
Rattus norvegicus, Alliance of Genome Resources disease annotations

A vein disease that is characterized by impaired flow of blood through the veins.

Identifier: DOID:10128
Synonyms: peripheral venous insufficiency; Venous Insufficiencies
Parent terms: is a vein disease
Child terms with annotated genes: chronic venous insufficiency (2)
Evidence codes: IEA electronic annotation

Associated genes (2):
- Gstt1 (glutathione S-transferase theta 1): implicated via orthology, IEA based on GSTT1 (Hsa)
- Icam1 (intercellular adhesion molecule 1): marker via orthology, IEA based on ICAM1 (Hsa)

Further genes annotated to more specific terms (2):
- Cat (catalase)
- Pecam1 (platelet and endothelial cell adhesion molecule 1)
